microRNA set: USP44
Species: Homo sapiens
Database: miEAA, miRTarBase mature

microRNAs (8):
hsa-miR-450a-2-3p, hsa-miR-6835-3p, hsa-miR-4422, hsa-miR-1276, hsa-miR-335-5p, hsa-miR-4275, hsa-miR-5572, hsa-miR-4260
